Organism: Homo sapiens
Source: miEAA, NPInter mature

microRNAs (15):
hsa-miR-1261, hsa-miR-1284, hsa-miR-186-3p, hsa-miR-203a-3p, hsa-miR-3065-3p, hsa-miR-3128, hsa-miR-3133, hsa-miR-323b-3p, hsa-miR-362-3p, hsa-miR-425-3p, hsa-miR-4272, hsa-miR-485-3p, hsa-miR-490-3p, hsa-miR-568, hsa-miR-641

microRNA set: TMEM17
